DNA-(abasic site) binding
Mus musculus, Gene Ontology annotations

Binding to a DNA site that has neither a purine nor a pyrimidine base. Apurinic sites can form spontaneously or when DNA glycosylase removes a damaged base.

Identifier: GO:0140431
Synonyms: DNA AP site binding; DNA-(apurinic site/apyrimidinic site) binding
Parent terms: is a damaged DNA binding
Aspect: molecular function
Evidence codes: IBA biological aspect of ancestor; IEA electronic annotation; ISO sequence orthology; ISS sequence or structural similarity

Genes annotated directly (2):
- Hmces (5-hydroxymethylcytosine (hmC) binding, ES cell specific): enables, IBA; IEA; ISO
- Apex1 (apurinic/apyrimidinic endonuclease 1): enables, ISS; IEA; ISO
